angiotensin-activated signaling pathway
Homo sapiens, Gene Ontology annotations

A G protein-coupled receptor signaling pathway initiated by angiotensin II binding to its receptor on the surface of a target cell, and ending with the regulation of a downstream cellular process, e.g. transcription.

Identifier: GO:0038166
Synonyms: angiotensin II-mediated signaling pathway; angiotensin receptor signaling pathway
Parent terms: is a G protein-coupled receptor signaling pathway; part of cellular response to angiotensin
Child terms with annotated genes: phospholipase C-activating angiotensin-activated signaling pathway (3)
Aspect: biological process
Evidence codes: IBA biological aspect of ancestor; IDA direct assay; IEA electronic annotation; IMP mutant phenotype; ISS sequence or structural similarity

Genes annotated directly (14):
- SLC26A6 (solute carrier family 26 member 6): involved in, IDA PMID:15990874
- SRC (SRC proto-oncogene, non-receptor tyrosine kinase): involved in, ISS (part of regulation of heart rate by cardiac conduction); IEA
- AGTRAP (angiotensin II receptor associated protein): involved in, IEA
- MIR143 (microRNA 143): involved in, ISS (part of artery smooth muscle contraction)
- AGT (angiotensinogen): involved in, IMP PMID:15153556; IDA (part of positive regulation of endothelial cell migration) PMID:15652490; IDA PMID:1567413; IDA (causally upstream of positive regulation of cholesterol metabolic process) PMID:18971559; 2 more
- AGTR1 (angiotensin II receptor type 1): involved in, IDA PMID:1567413; IMP (causally upstream of positive regulation of cholesterol metabolic process) PMID:18971559; IBA
- CA2 (carbonic anhydrase 2): involved in, IDA PMID:15990874
- CAMK2A (calcium/calmodulin dependent protein kinase II alpha): involved in, IDA PMID:20584908
- MIR145 (microRNA 145): involved in, ISS (part of artery smooth muscle contraction)
- PLA2G2A (phospholipase A2 group IIA): involved in, IDA PMID:17069818
- ACE (angiotensin I converting enzyme): involved in, ISS (occurs in heart left ventricle; occurs in cardiac muscle cell; part of regulation of heart rate by cardiac conduction); IEA
- AHCYL1 (adenosylhomocysteinase like 1): involved in, IDA PMID:20584908
- CAV1 (caveolin 1): involved in, ISS (part of regulation of heart rate by cardiac conduction); IEA
- AGTR2 (angiotensin II receptor type 2): involved in, IEA

Further genes annotated to more specific terms (2):
ACTN2, MAS1
